Curated Gene Ontology annotations of one organism
Evidence codes: ISS sequence or structural similarity

cytochrome-c oxidase activity (molecular function, GO:0004129)
- MT-CO2 (Cytochrome c oxidase subunit 2): enables, ISS; contributes to, ISS

mitochondrial inner membrane (cellular component, GO:0005743)
- MT-CO2: located in, ISS

respiratory chain complex IV (cellular component, GO:0045277)
- MT-CO2: part of, ISS

Organism: Phyllostomus hastatus
